Organism: Mus musculus
Source: CellMarker 2.0
Tissue: Smooth muscle
Condition: Gastrointestinal Stromal Tumor

Marker genes (2):
- Cd34 (CD34 antigen): experiment (PMID 32944951)
- Pdgfra (platelet derived growth factor receptor, alpha polypeptide): experiment (PMID 32944951)

Cell type: Cancer cell, Smooth muscle, Gastrointestinal Stromal Tumor
Cell Ontology: CL:0001064
Papers: A smooth muscle-derived, Braf-driven mouse model of gastrointestinal stromal tumor (GIST): evidence for an alternative GIST cell-of-origin. The Journal of pathology 2020 (PMID 32944951)
